Organism: Homo sapiens
Source: KEA3, GTEx.coexp library
Content: genes co-expressed with the kinase across GTEx samples

Co-expressed genes (300):
CSNK1D, PDXDC1, PARP6, SRCAP, TEKTIP1, TAF1C, FBRSL1, CDK3, SGSM3, CHKB, GUSB, NOL4L, RCE1, HAUS5, INO80E, ATP13A1, TRAF4, MBD1, PGAP6, MAP3K21, ERN2, SRRM2, FBXL6, TRIM28, PABPN1,
XAB2, WDR33, STK11IP, ANAPC2, BCL2L14, AKAP8L, CTC1, CXXC1, AGAP6, PCGF3, ATXN2L, PIDD1, HDAC1, FZR1, SIRT7, TNFRSF14, PIAS4, CNTROB, LSR, GIGYF1, SMIM22, RHOT2, SF3A2, DDX56, SEL1L3,
BRAT1, DCAF15, CLK2, KHDC4, SNAPC4, CHTF18, PIGO, RAVER1, SF1, DUS1L, STK35, WDR27, SEC16A, EDC4, CDAN1, UVSSA, TRMT2A, PROSER3, TSEN54, C1orf210, SCAMP2, OGFOD2, ADTRP, CRAMP1, ZSWIM8,
TOR2A, SMG7, TCF25, YJU2B, SF3B2, SUPT5H, RECQL5, ATG4B, TMC4, OVOL2, ARHGEF16, LEMD2, NFRKB, LMBR1L, RBM6, RBCK1, TRABD, CNOT3, METTL17, SH2B1, DDX39B, ZDHHC23, GORASP1, TUBGCP6, P2RX4,
TTC39A, RNPEP, OSBPL7, NELFA, PLAGL2, ELMO3, DMAP1, TOP3B, DOT1L, HOOK1, NDOR1, SZT2, PLXNB2, RBM5, ZNF384, LLGL2, XRCC3, KRTCAP3, NR6A1, CYP2R1, BAIAP2L1, CFAP44, INTS1, NSUN5P1, LENG8,
SECISBP2, FSIP2, ARSA, FCSK, SFI1, CDK11A, ZNF207, MOV10, HNRNPA2B1, SPINT2, ANKZF1, ZNF789, ERGIC3, CDK5RAP3, HNRNPH1, STARD3, PHF8, DNM2, IQGAP2, GOLGA2P5, ZMIZ2, DALRD3, TJP3, RFX1, CGN,
CNTD1, SPPL2B, PRKRIP1, INTS11, PILRB, ZMYND19, C1orf159, CCDC57, MEN1, ANKMY1, CDK10, AUP1, RAD9A, DERL3, CHFR, AFG3L1P, TMUB2, RETREG3, STK36, PPP6R2, ACIN1, SMPD2, TRAPPC14, BAZ2A, SNRNP70,
CACFD1, BRME1, STRN4, ZNF707, ARFIP2, TSSK3, DNAH1, TMEM259, PAK4, PNKP, ZNF525, EWSR1, PPP1R35, SACK1E, CORO2A, TRIM66, SLC25A35, LRCH4, DHX16, CCDC183, SRRT, DDX39A, METTL25B, VILL, OFD1,
COASY, ZFYVE27, PNN, PRKAB1, AP1M2, MSH5, LMNTD2, SRC, PRR22, ERLN, ZNF335, NADSYN1, ZNF513, CCDC61, UPF1, CLASRP, ATP2A3, AP1G2, LINC00174, PCNX3, CUL9, CPSF1, LIG1, ILF3, ARHGEF18,
SLC44A4, ATF6B, DUS3L, HDAC6, CLK3, ARRDC1, CHKA, PTPN18, AKAP17A, RNF40, VPS28, ZBTB17, MAP3K14-AS1, MTG1, PHKG2, ZNF692, GALE, DPH7, CCAR2, TUBGCP2, ATAD3B, KDM2A, SETD4, SLC35H1, CAPN15,
FBRS, IST1, SNRNP200, RNF44, KLHL17, CEP164, GGA3, CCDC154, DGKQ, NFATC2IP, CENPT, CSNK1G2, ST14, TYSND1, RBM47, CEP43, GPBP1L1, MOGS, B3GNT3, TEPSIN, HGS, NPIPB15, ZBTB48, ZNF700, PARP10,
RBM14, KRI1, SYMPK, MFSD6L, IRF3, UBE2J2, TSC2, MEI1, GGA1, ADCK5, U2AF2, WDR90, SLC37A1, PRR15L, SMARCD1, FAM193B, PLEKHJ1, PRSS8, DIDO1, CIB1, BRD2, GALNT3, FHIP1B, SH2D6, RASSF7

Kinase: GAK (cyclin G associated kinase)
